Organism: Homo sapiens
Source: ChEA3 tissue library, retina
Content: genes co-expressed with the factor in samples of this tissue

Co-expressed genes (300):
HSF1, RPP25L, YIF1A, RITA1, INTS5, UROD, POR, NUDT22, TRAF7, AGPAT2, SLC52A2, GAK, RPS6KB2, CORO1B, NADK, MAP3K11, ZNF408, MAF1, ZNF282, MAPKAPK3, ZFPL1, GFUS, RPLP1, GPX1, TMUB1,
GRHPR, HGH1, SLC25A39, PTDSS2, FBXW5, SMPD2, RABL6, SNAP47, GALE, RPS28, TMEM115, MEPCE, COPE, MRPS2, CCDC71, IPO4, GALK1, FAM174C, COA4, SCYL1, MDH2, ABCB8, COMMD5, TBL3, AGTRAP,
UNC93B1, ABHD17A, SLC33A2, SND1, KIAA2013, SEC13, IL17RC, UBXN6, INTS1, SMARCD2, TSSC4, PSEN2, TSPO, SLC35B2, MAEA, THOP1, SCRIB, SKIC2, FPGS, ZNRD2, ADAM15, TMEM250, TSPAN4, SSNA1, CCDC61,
PIGQ, RNH1, APRT, ACADS, POLD2, ARAP1, PSMB8, MAP2K2, RNPEPL1, ATG2A, TARBP2, TST, CTDSP1, PGAP6, RCC1L, AP5Z1, MRPL37, NOC4L, GIPC1, NTMT1, PTPA, COX8A, TMCO4, COMT, NSMF,
RFXANK, MPG, FBXL9P, GFER, BRMS1, RPS6KA4, RPL18A, ST6GALNAC4, TSEN34, AP5B1, NCKAP5L, NELFB, BRAT1, RPN1, GNB2, PARP3, UNC45A, ISOC2, LMAN2, APEH, MRPL2, CENPB, B4GALT7, NAXE, INF2,
YIPF2, TEN1, CYB561D2, HS1BP3, TMEM129, MRPS24, URM1, SURF4, BAK1, CPTP, DDX54, JOSD2, UQCRC1, LARS2, NOL6, SNAPC2, WDR46, SDF4, MRPL12, PGLS, RNF123, POLL, DOLK, DNAAF5, MRPS12,
TP53I13, TMEM161A, TRIP6, TUT1, TPRA1, AKT1S1, HLA-H, EIF3FP3, SLC35C1, PES1, ALG1, PTRHD1, FIBP, SNX8, B3GALT6, DDOST, ALKBH4, SLC25A10, WDR24, TUBGCP2, PSMB10, GMPPB, RPS2, RPL29, CAPN1,
GPS1, PPIF, DDX49, SLC27A4, HOMER3, XKR8, BCAR1, SYNGR2, SEC61B, CPLANE2, SHARPIN, UBXN1, VCP, CRAT, ATP5MF-PTCD1, ACAD9, PRDX5, DCPS, RBBP8, MON1A, NUDT18, MIPEP, GPAA1, PCNX3, RER1,
DNAJB12, PHLDB3, NR1H3, HPS1, COASY, STK16, MBD3, DHX37, BORCS8-MEF2B, SARS2, ZC3H3, NAIF1, MRPL38, TEAD4, FBXW9, PTGES2, SLC35E4, SIRT6, NOA1, ZNF205, SIGMAR1, RPS2P5, TBC1D9B, CCDC22, HPS6,
POLRMT, B9D2, PHB1, PSMB4, CERS2, CTU2, DGKQ, RPL12, NCLN, THAP3, TALDO1, HMGXB3, LMF2, SPATA2L, VPS37B, TLCD1, CCDC106, MVB12A, PSMA5, CCDC74A, SF3B5, TMEM187, BCKDK, KTI12, EXOSC4,
CLCN7, WDR81, MRPL28, POLR2E, YIF1B, PAK4, ATP13A1, PHB2, TMED1, ELOVL1, RGS14, PPP6R1, MCRIP2, NLRX1, MAP1S, BRI3, ZNF581, ELOB, ZNF593, ICAM3, RAB32, FAM53A, UBAC2, DNPEP, PYCR3,
PPA2, SEPTIN9, TSSK6, TM9SF1, FAM234A, INO80B-WBP1, PRKCSH, ERI3, AGAP3, SLC25A1, PUF60, PSKH1, APH1A, TMEM102, TMEM101, TMEM185B, CCDC51, SYDE1, KATNB1, PNPLA6, GCAT, SNX17, NPM3, REPIN1, ANAPC2

Transcription factor: THAP4 (THAP domain containing 4)
